collagen type XXI trimer
Homo sapiens, Gene Ontology annotations

A collagen homotrimer of alpha1(XXI) chains; type XXI collagen triple helices found in the extracellular matrix component of blood vessel walls and in the cytoplasm of cultured human aortic smooth muscle.

Identifier: GO:1990320
Parent terms: is a FACIT collagen trimer
Aspect: cellular component
Evidence codes: TAS traceable author statement

Genes annotated directly (1):
- COL21A1 (collagen type XXI alpha 1 chain): part of, TAS PMID:21421911
